H3K4me3_MEL cell line_mm9_3
Mus musculus (genes given as human orthologs), Harmonizome dataset ENCODE Histone Modification Site Profiles

Set type: histone modification site profile
Association: gene-histone modification site profile associations by modification of histone near gene in cell line
Measurement: histone DNA-binding by ChIP-seq

Genes (2164):
ARL15, COG6, CEP19, CCDC28B, VSIR, C1orf174, CSTF1, CDC42EP1, BBS5, MACIR, CIZ1, CAMK1, WASHC3, ANKMY2, C1RL, PIERCE2, DCAF4, CBFA2T3, AXIN1, CCDC93, AKT1S1, CUEDC2, DCUN1D3, C2orf76, BBC3,
CCDC74A, COMMD6, CIB2, ARMC9, ARHGAP12, AHDC1, CD1D, ADAMTSL4, CRYZ, DCTPP1, BCLAF3, CKS2, ASPHD1, ACVR2B, C5orf15, ABLIM3, CHP1, CCNE1, ANAPC4, COMMD1, CHORDC1, CLTB, ADM2, ABHD11, BBS2,
BAD, CACYBP, AGO2, ACY1, BORCS7, CPNE1, CEP104, ATP7B, ACBD3, CCDC174, ATP5PD, CCDC127, ACTR8, ALG8, BAG5, CMTM8, CRADD, BEND3, ACBD6, DDX55, BAG1, ATAD3A, ABT1, ANAPC5, CDC123,
ACTR6, CEP63, ATG5, CCDC88A, ATP6V1B2, DDX18, ATF7IP, C9orf43, CCT8, ATP2A2, CNOT1, CIPC, ANKRD50, CLDN25, APOOL, BLOC1S5, ALG13, CORO2A, CYSRT1, AASDH, BTF3, AMHR2, AHNAK, ACAD9, ARHGAP21,
AKIRIN1, DDIT4, COPS7A, BZW1, AGO3, ABHD10, AIMP2, ACAT2, BTBD1, ABHD16A, CHD1, CNIH4, POLR1G, BCL2L11, CCDC181, ATXN7, ARL3, CAMK1D, KYAT3, CAPRIN2, BPGM, CHMP1A, ATP8A1, ARL6IP6, ACY3,
BOD1L1, ATXN2L, CDCA5, AGA, COPB2, DDX49, ATF4, CCDC85C, C1orf52, CAST, ARHGAP15, C6orf47, AIMP1, YJU2, CHAMP1, AQP1, CLCN5, METTL26, CPLANE1, DAND5, RLIG1, ABCD1, ABHD17C, CREBZF, AGTPBP1,
ARL8A, APBA3, BLOC1S2, B3GNT9, CTBP2, AARSD1, ACP5, CIAO1, PRXL2C, ATP6V0C, MTRES1, CRELD2, CTC1, CCNT2, CREBL2, CEP192, CNPY2, CMPK1, C18ORF21, CASP8AP2, CECR2, ADAMTS20, CMTM3, ANAPC16, ACTB,
CIC, COX6B1, CCDC134, COA6, AAK1, BTBD9, ATP6V1E2, DCAF11, AGTR1, XTBD1, AMD1P2, APMAP, BMI1, ADSL, ALYREF, AMOTL1, CINP, ADCY6, CCDC120, CPT1A, ZNG1A, CLMB, ADAP1, ARHGDIB, ALDH18A1,
CEP72, AFTPH, ACO2, TMEM267, CCND3, CEP250, CCDC51, CARF, CCDC22, COMMD7, CHN1, CDAN1, CCDC39, AKIP1, CORO1C, ACAP2, DCAF8, C2CD2, CARD19, AMMECR1, CCDC71L, ASRGL1, ANAPC1, CSK, C1orf74,
ANKRD46, ABHD8, WDCP, ASB6, CCDC50, ATXN3, CTTNBP2NL, DDX25, CCDC146, ADAT3, AMFR, ALMS1, ABCD3, ASXL1, CBX5, SGF29, ARPC2, ARF6, CLK1, ACSL1, DCUN1D2, CASK, INTS15, ARHGDIA, DDX56,
CNOT3, ABHD17B, COMMD8, ANKRD10, CNPY4, CHMP7, COX18, AKR1E2, CDH24, ATE1, ALG2, ARSA, AZIN2, CNIH1, CTNS, BOP1, ALDH1L2, CHEK1, ANXA4, ALDH16A1, COX7A2L, AARS2, C1QTNF6, ATP5PF, CCDC171,
CAPN8, ARV1, CAT, CDCA7, DDX1, ATAD5, CBX2, ATP5F1B, C8orf58, ABHD4, CREBRF, ALDH4A1, ANP32B, CD72, DBNDD2, CORO7, CCAR1, COLGALT1, CTNNBL1, ATG4C, CNST, CCNE2, HIKESHI, CNP, CFAP410,
COX6A2, CTSL, ARID3C, ARPC5, CELF1, CIRSR, CPSF6, CKAP4, C9orf85, ATG16L1, CYB5R4, AHCYL1, CCDC88B, ARAP3, DDA1, BCL7A, DBNL, CCDC86, C1R, COX8A, ATAT1, CCND2, VMA22, AVIL, ADH5,
GRK2, ALDH3A2, DORIP1, DAPP1, CERS4, CPEB2, BMP8A, ARHGEF11, ANTXR2, CENPH, CDC37, ASAP2, ATP11C, FAM241A, CXCR4, AP2M1, CTDSPL, ATP6V0A1, ACTN3, C3orf38, AKAP7, ANKRD63, AP5B1, QTGAL, ASB1,
CASP2, ALG5, COX10, AGMO, DCP2, CTU1, C2orf81, ANKRD42, CLCN6, IFTAP, ABCG1, CNPPD1, CSF2RBP1, CEP164, CHSY1, APBB1IP, DCUN1D1, CLTC, ZFTA, CWC27, CA6, CHRM4, CDK2, ACADSB, ACVR2A,
C2CD5, BUB1B, ABHD14B, ANKRD27, BSCL2, CLIC1, CR1L, ADAT2, CCNA2, SVBP, ACTR2, CTSS, ARPC4, CS, CCT3, CIT, ARAF, DCAF6, INTS6L, CBLL1, ATF1, ACOT13, C19orf53, CANX, CTPS2,
CLEC4E, BIRC5, CEP170B, CFAP20, CCDC88C, AHSA1, ADNP, B4GALT5, BID, C12orf60, CASP1, ADD1, CPSF4, DDX17, CRTC3, CDC42SE1, ADCK5, BRIP1, ATG4D, C6orf136, APEH, BCKDHA, C1D, CTNND1, CD55,
CCDC77, COMMD5, ATP5ME, BTG3, ALG10B, C2CD3, CWC22, DCBLD1, ATP5PB, DDT, BBS12, ARL2, CASS4, ADCK1, AP1G1, ATF5, CHEK2, B4GALT1, DBR1, C19orf12, CCDC47, CD302, ARID5B, ARMC6, CDH19,
CLEC10A, AGK, CXXC5, FNDC10, BRF1, COTL1, CD48, C1orf159, CMC2, CMC1, BBIP1, CTNNA3, ATP5F1E, ATL1, COPS4, ATP2B1, BLVRB, ADAR, CHCHD2, CENPP, RTRAF, BCL2L1, DCTN1, CARS1, BTBD8,
CTBS, DDX42, COX15, CIROZ, CCDC138, ACOT9, CDK8, CHD4, CFAP57, B4GALT7, DDX39B, DDX3Y, COX19, ART1, ARHGAP10, ALDH1B1, FIMP1, COMMD9, ARL4D, ATP5F1C, TLE5, UQCC4, CDCA2, ABCC1, ADISSP,
ATRN, CLIC5, CORO1B, CCSER2, BBOF1, CYB5D1, ARHGEF4, GOLM2, C4orf46, CFAP206, ACTR10, CHD6, DDX54, ATP6V1H, CLPB, CASD1, CD2AP, ATF6, COX6C, CHTF8, B3GLCT, CETN3, CBX6, CHST12, GPAT4,
BRD1, CDKN1C, B3GNT2, DDAH2, BRMS1L, ARMCX3, ACCS, C21orf91, AUH, ACTG2, MIA2, CTNNBIP1, CLHC1, COQ9, CAPNS1, ADI1, AP2S1, COMMD10, TMEM268, BTG1, ADO, ATG2B, COPZ1, CCAR2, BORA,
C5orf22, AKAP8, CDK2AP1, BRI3BP, C18orf54, ANKS3, CDK2AP2, AFF1, CEP162, CMTM7, APLP1, APBA1, CRLF2, CCNL1, COG5, ALG9, ABI3, ARID4B, ANKRD39, CCT6A, CAD, B3GNT4, ABTB1, CSNK2A1, ACAD8,
CD226, CTSC, ADAMTSL5, TRAPPC14, COX7A2, CRY2, C5orf34, CLSTN3, AHI1, COQ6, CSF2, ATRIP, ADIPOR2, CDKL4, AK2, CD151, DCLRE1B, ADAM17, ASF1A, ASTE1, AP1S2, CYREN, ARPC1B, ACOT7, ARK2N,
COPS2, B4GALT3, CCDC14, CBX4, DNAAF19, ALG3, CENPA, ASL, COX6B2, ARHGEF40, CUEDC1, CEP128, CHCT1, BET1, APPL1, ATG9A, ABCF1, C6orf141, CCPG1, CAPN5, BMS1, ARFGAP1, CSPG5, PRMT2IP, C20orf96,
CLCC1, CDK5RAP2, DCLRE1C, CERCAM, ADRM1, CAMKV, ACSF3, ANKRD33B, AFG3L1P, AK4, ARHGAP11A, CSF2RB, AP2B1, CRYZL1, BACH1, CFAP210, AGPAT4, CTU2, ARF4, ANGPTL6, CDK6, CDCA4, ANKZF1, DCAF5, CHPT1,
BNIP1, CBL, COQ2, CLASP1, CFDP1, CTPS1, ABCB9, DCK, C9orf78, CBLC, ANKRD13D, CALCOCO1, CCDC59, COQ7, ACTR1B, ACIN1, D2HGDH, COMMD2, CHCHD5, CEBPA, C1orf53, ATPAF2, CTDSP2, CROCC, DGLUCY,
CFI, BBS9, BAIAP2, ARHGAP19, APH1A, ANLN, CDIPT, CDKN2B, CENPW, CALM1, CDC7, ANP32A, AVEN, API5, CRNKL1, ARL2BP, CYP4B1, ABCF3, DCP1B, ANKRA2, BAK1, DAPK1, ABCD4, ADAT1, ATP2C1,
AMPD2, BAMBI, DAPK3, CRELD1, BUB1, ARRDC2, BATF2, CCL25, CENPI, CHKA, CHMP5, CCDC87, ATP11B, STEEP1, ARL10, CPNE2, AZIN1, CDK7, CNOT2, DDIT3, ASPH, ARPC3, DDOST, CREG1, CSRP2,
ASF1B, C2orf42, AGFG1, BOLA1, VPS50, CHD3, ALDH1L1, BBX, CTNNA1, COA3, ATP6V0B, C1GALT1, CLASP2, CA9, CEP95, CBR1, ABHD5, ACP1, BRME1, ATP6V1C1, ADCK2, CD99L2, ANKHD1, APPBP2, AMDHD1,
COX5B, ADCY7, CDC26, C17orf100, COG4, ACAT1, ANKRD12, CPNE3, DARS2, ALDH6A1, BRIX1, ATP10D, DAG1, KICS2, C12orf43, CENPM, COX17, CITED4, CCDC15, CLNS1A, CNOT4, ATL2, ARFIP1, CHAF1B, CCNJ,
CSNK2A2, ATP5MC3, RMC1, ATP6AP1, CHPF, CYSTM1, AAR2, AGAP3, CLINT1, ASB13, BRAP, CHMP1B, ATP1A1, CIART, CYP20A1, CCRL2, ARL5C, BTC, ACOT1, ZSWIM9, CALR, CEBPG, ASB10, CD320, DDX27,
ABRACL, ANXA3, COPS3, BCL2L2, ACTR3, CDR2, ASCC3, CISD2, AURKA, CLK4, BLM, ARHGAP33, BRD9, BSG, CHRAC1, CBFA2T2, CAMK2G, BYSL, MAPDA, ABHD1, ARL6IP4, CDA, AMIGO1, CISH, AIF1L,
ARFIP2, AMBRA1, AK8, DCAF10, CYFIP2, CYBC1, AIFM2, COX5A, CCM2, AGPS, BCDIN3D, AMER1, APPL2, CRLF3, CDC25A, CCDC34, LRMDA, ALPK1, CAMSAP3, ADAMTS3, COPA, CDKN2AIP, ARHGAP4, CLP1, ALDH1A1,
BTD, BLVRA, ATXN7L2, ARHGEF9, BRD7, CLUH, BRDT, CNNM3, CRCP, C16orf46, AKR1B1, NCBP3, C8orf76, DAP, COL1A1, CDC6, CSTF2, BMAL1, ATP13A3, CYSLTR1, ANXA11, ABAT, CD44, CPQ, BAZ1B,
CRKL, AP3D1, CTDSPL2, TMEM121B, ALG6, DCTN4, CCDC28A, B2M, ACBD4, ANKLE2, AP3S1, CITED2, DDX51, CSDE1, CYB5B, ACSS2, CD80, AIFM3, CSRP1, CENPF, ATAD1, TWNK, AP3S2, ASXL2, CEP41,
CACNA1F, APOBEC3B, BRCA1, KNL1, CUL2, ADGRV1, CARM1, CLPTM1L, ATF6B, BMP2K, C5orf63, FAM241B, BAP1, SELENOH, BRF2, CCT5, C2orf69, AHSA2P, BIRC6, COX16, BBLN, ALKBH5, CDK20, ARHGAP1, DIPK2A,
C11orf24, CEP97, DACT3, COX6A1, GON7, BTAF1, CCDC112, CLCN2, CDK16, AGBL5, CSRNP2, ANAPC10, DDX43, ADPRM, COX20, BNIP3L, CXorf38, ADAM9, CEP152, AVL9, BATF, ARMC5, AREL1, ALG1, ABCC10,
CHCHD3, ALDH7A1, DDHD1, CCSAP, CLDN6, ALPK3, CABYR, AP1AR, BTBD16, AMN1, CCT4, CHCHD6, CNEP1R1, AIFM1, CBX7, CANT1, ACSS1, CLN6, CHRNB1, ATP6V0D1, CACNA1G, CALU, APTX, C11orf91, ALG14,
AP3M2, COPS5, AKAP13, ADAMTS10, ARRB1, CCDC97, CNNM4, CLSPN, ATXN10, DCAF12, AZI2, BABAM2, ATXN7L3B, CENPB, ATF3, ANGPT1, CEP44, CHTF18, CSNK1G3, CA11, ANKRD13A, BCL2L13, ALOXE3, CTSA, C1QTNF1,
CTTN, ACP2, BMF, C9orf72, ATP6V1E1, ADPRH, ADAM1B, C1orf116, CENATAC, ATP5MF, C1QBP, BCL7C, BAG3, CCDC117, ARSK, AMZ2, ASAH1, CHCHD7, PAXX, CNPY3, ANKRD16, COQ8A, CHMP2B, BPHL, CSPP1,
CSNK1G2, DCXR, CDC16, ZFTRAF1, CENPL, KYAT1, CYP27A1, ASB16, CCDC167, BTBD7, BBS4, C19orf47, CISD1, CPSF1, BRMS1, ARL13B, ARFGEF2, CRAT, ANO10, CDADC1, ARL6IP5, ACYP1, CCDC12, AHCTF1, CADM4,
BCAS3, CD47, ACOX3, ARSG, C7orf25, CCIN, CCDC40, CTXN1, ATG101, CSTPP1, CLIC4, AK3, ABCA5, CNOT8, CRTC2, CYP4X1, BOD1, CDKN3, DDX24, FAAP24, DDX5, AMPD3, CMTM6, ANKRD9, ABHD18,
APEX2, ARMC7, CBX8, ACP6, CPXM1, CAPZA2, C5orf24, FAM174C, CTSZ, ATP8B3, BMPR2, BCKDK, ADGRL1, ACOT8, CAMTA2, ATP2A3, CACNB3, APIP, C19orf38, ARF5, DCLRE1A, AGPAT2, ATP13A2, CAPZA1, CSE1L,
DDX10, DDN, BANF1, C12orf57, ANKRD17, CCDC6, DCBLD2, C17orf58, CCDC107, CST6, CEP57, ADGRE5, CNBD2, CDC42EP2, CTDSP1, RMP64, CHMP3, BFAR, AKAP9, CST7, ERG28, ART3, PHAF1, BLOC1S3, ALOX5AP,
AFMID, CRLS1, ARL1, CEP83, ABCA2, AP4S1, ATP6V1D, ASB15, BNIP3, CUTA, ATP1B3, DDX11, CYP4F3, CLEC2D, CHST15, CCNK, AHCY, B3GALNT2, ARHGEF12, CRIP1, ARMCX2, CRAMP1, CNDP2, B4GALNT1, ATG2A,
AS3MT, CABIN1, ACP3, NOCT, BCCIP, DAZAP1, CAP2, ACTG1, CNBP, CCDC9, COQ10B, CYB5A, CHD1L, CYB5D2, APLF, ADAMTS6, CLIP1, CSNK1A1, B9D1, C11orf68, DCTN2, ANKRD24, COX11, CAPG, CFL1,
DDX39A, DRC2, CMTR2, BCLAF1, ARID1B, BAHCC1, CZIB, ARID5A, AGL, ATP6V0E1, CIAPIN1, ACTR3B, APEX1, CCDC66, CNTROB, CDK10, ARFGAP2, ATN1, C4orf36, ACOT2, BTN1A1, AEN, CYLD, ACADM, CAGE1,
CDC23, DBT, ARMCX5, COASY, CNOT6L, CHPF2, CFAP96, ILRUN, CEP295, CCNYL1, CSNK1E, DDX23, BHLHE40, AKAP11, ASH2L, MYG1, CAMK2N2, BNIP2, CPNE7, ALKBH2, CDKL1, ATG13, COPB1, CA1, COG8,
CCDC17, ABCA7, C8G, CDC45, BRCC3, DCTN6, CBS, MOSMO, ARHGEF1, INTS11, CYP7B1, CCDC159, DDI2, APLP2, BIRC3, ANKRD52, CLN5, C1orf198, DAAM1, SLF1, ALDH9A1, C15orf61, BAG6, ACSL3, CBY1,
CD200R1, CHURC1, AKAP8L, CDC42BPA, CEP76, CDK4, BRD3, AIP, CBX1, AGRN, CUL7, COA4, ABHD3, DDX21, BRPF3, AP4M1, BAG2, ATP13A1, ASPSCR1, APH1B, BPI, ANKRD44, HROB, CASKIN2, ANXA6,
CABLES2, CAND2, CDKN1B, CEBPB, ACAA1, ACTMAP, ATP6V1G2, FAAP20, HDIP1, CRIPT, CAB39L, CDK11B, CAMSAP2, ABHD12, CPSF7, DAD1, ANAPC13, AUP1, CTSD, DAP3, ATG10, CFLAR, BTG2, CLASRP, AP1G2,
CCNG2, ACER2, CERK, CDPF1, MAIP1, CA13, CCNT1, CXCL10, ATRAID, CCNC, ATP6V1A, CDC25B, AGPAT1, AGPAT5, RIOX1, CCDC142, AGGF1, C5orf52, CPEB3, ALS2, C14orf119, CCNG1, CENPN, BRPF1, CSRNP1,
BRD4, CREBBP, ANGEL1, CUL1, CREB3L1, RIMOC1, CASP3, CAPZB, DDR1, ABHD17A, TIMM29, COX4I1, ARL4A, ABCA3, ARF3, AP4E1, CHD2, AAGAB, CEP350, DBF4, ACO1, ATP9B, BUD13, ACER3, ARMC2,
BRK1, CDC14B, CFAP70, BICD1, CCDC157, CHCHD1, ATRNL1, CD37, CCS, AP2A2, BCOR, COPG2, CLEC16A, AKIRIN2, CFAP52, COQ8B, BTBD2, DBI, CGNL1, CHM, CYB5R3, ALKBH8, ALG12, CEP120, AP4B1,
CYB561, ARFGAP3, C19orf81, CDCA7L, COPRS, DMAC2, CPT2, AMMECR1L, CDCA8, CDIN1, ATP1B2, CPSF3, CACUL1, COMTD1, CFAP298, ATP5MG, CROT, BABAM1, CLK2, BIVM, ACADVL, AMD1, ARGLU1, AFF3, AASDHPPT,
C15orf40, ODAD3, TRIR, BCS1L, CLK3, NKAPD1, ACBD5, DBP, CSNK2B, CAP1, C11orf58, CLTA, BRAT1, ACAP3, CALR3, ACTN1, CA2, COMMD4, CYTH1, ARHGAP39, CAB39, CDKN2A, FAAP100, BATF3, LTAP1,
AMDHD2, CHMP2A, NDUFAF8, CETN2, CEP89, CDC40, CDKN2C, BMPR1A, CHAC1, CEP290, CEP68, APRT, ARHGEF25, CSF1, CCDC124, ATP11A, ATP6V1F, BCAS2, CALM3, ATP5MC2, CCNH, TEDC1, DNAI7, CALHM2, FSAF1,
CDC42, ALKBH6, CLIP2, CEP78, CYFIP1, BIK, ADSS1, CDK5RAP1, IL40, BZW2, DCUN1D5, BMP1, AIM2, CYTH4, CYTH2, ASCC1, BBS1, ARID4A, CRTAP, ATP5MJ, CBLN3, CSNK1D, C8orf33, PIERCE1, C9orf40,
ALAD, ADPRS, B3GNT7, CFAP68, C6orf120, CHCHD10, DCP1A, ARL8B, CUL3, BST2, CAMKK1, CCP110, APAF1, DDX41, ALKBH1, ABHD2, ABCB4, YJU2B, CDKAL1, CEP57L1, CENPT, C1orf21, CCHCR1, AAMDC, C11orf71,
CHST11, ATPAF1, ACBD7, ATXN7L3, CERS2, BCL7B, ABCF2, AGO4, BAZ2B, CLOCK, CMPK2, DDX46, CUTC, CEP131, CDNF, CYB561D1, CMIP, ABCE1, C18orf32, ATIC, CDK18, CYC1, CYB561A3, TMEM266, CDC42SE2,
CTR9, BOLA3, CCNY, ARNT, ALOX5, CHIC2, COPS7B, CCDC9B, CD180, CD46, SPOUT1, AKT3, CDK13, CTF1, APOO, COA8, BLCAP, BIN3, CD9, CYB561D2, CALM2, CDC42EP3, SHLD1, ARAP1, CLCF1,
COG3, CHCHD4, CGN, CCDC137, BACC1, CDC14A, CDC34, CLDN12, C19orf44, CCDC62, CKAP2, ATOX1, CD200R1L, ARIH1, CA12, ATP7A, ARHGAP25, ANKS1A, VPS35L, CAPRIN1, ADPGK, BCAP31, DDB2, DCPH1, ABCC5,
CAPN10, CEP15, CABP1, CDK5R1, BCL3, ADAM22, COA7, ASNS, ANAPC11, COX14, CDR2L, AHCYL2, C1orf35, CWC25, CCDC126, TEDC2, CHST14, CREB3, ACYP2, ATXN1, ANO6, MTNAP1, CLBA1, ABCA1, CAPN1,
CAND1, CDK12, CA5B, CAAP1, CWF19L1, TRMO, SPINDOC, CFAP119, ANKRD6, CCT2, C6orf62, BIN2, ATG12, ATRX, ASAP1, CPOX, B3GNT3, DDX20, ADA, AP1S1, AKR1A1, CLCN3, ASNSD1, CST3, CKLF,
ACOT6, B3GALT6, BRWD1, ANAPC7, ANKRD13C, CEP55, AGO1, ABCG2, CFAP184, CD81, CACFD1, CENPV, CAMSAP1, CENPC, ASS1, AP5S1, BAHD1, ACAD10, ABCC4, CCDC102A, ADNP2, MICOS13, CPTP, ARF1, AAAS,
CENPO, ARIH2, ABCB6, ATP8B2, CDC25C, APC, FIRRM, ACHE, COPS8, ANKRD11, CBX3, CRYL1, ALDOA, BTBD10, DAXX, HAPSTR1, DCAF7, CLPP, AACS, ATG16L2, CUL4A, BAZ1A, AAMP, CXXC1, AP2A1,
GPAT3, BRWD3, ANKRD40, CCNDBP1, CTNNAL1, CNR2, ACTR1A, DCTN5, C6orf89, CYGB, AVPI1, BANP, APBB3, AEBP2, EMSY, C10orf88, CCNB2, ACSL4, CNOT6, C17orf78, CDC73, C2CD2L, DDRGK1, CCDC25, ABCB10,
CDC5L, ACAP1, BOLA2, C6orf118, ARL14EP, ARRDC1, AATF, REX1BD, CSNK1G1, CENPU, CYTH3, ACVR1B, DDX19A, CPEB4, BLOC1S1, CENPQ, B4GALNT4, BAZ2A, CBFB, CATSPERD, SAMTOR, CHLSN, AP1M1, CHTOP, CFAP77,
ARMH1, ABL2, B4GALNT2, B9D2, CEPT1, ACTN4, AIRIM, AFG3L2, ARHGEF39, DCAKD, CISD3, CDK9, ANXA7, CLYBL, SPRING1, CDC27, C8orf82, BECN1, RADX, UTP4, CCNL2, UQCC6, CDK1, ADK, DDX31,
CHD9, AKR7A2, AURKB, ARMC10, CBLB, ARRB2, ABHD15, RAB5IF, BLOC1S4, CLCA1, COG2, CDT1, CASC3, C16orf86, CTSO, ANXA2, APOLD1, CXCR3, CTSE, CHERP, ATXN7L1, CCDC18, CDV3, ARHGAP9, BTBD19,
ANKIB1, CAMLG, MISO1, BCAP29, BLZF1, COX7A1, ATR, C3orf18, BCL2L12, AP3B1, ARL5A, ARHGAP26, AKNA, ATP5PO, CAPN7, CARS2, CTNNB1, ADAMTS17, CACNB1, CPD, COG1, C16orf54, ATP5F1A, CDK19, CASP9,
RBIS, ALDH5A1, CD274, CDKL2, COIL, CASP7, ABCB8, CERS5, CTBP1, ACLY, ANKFY1, CCDC71, ATP6V0A2, ABI1, AGBL3, CLPTM1, ARMH3, BTNL10P, ATP5F1D, ARPC1A, C1GALT1C1, ADCY9, BCL2, ACOX1, CCDC141,
CYBA, CMTM4, ARHGDIG, MIX23, COMP, CWC15, MTRFR, ANKRD26, ATP6AP2, ARL6IP1, CD24, CASP6, INAVA, CC2D1B, CCNO, CHAF1A, C20orf173, AKT2, CBR4, ADAM10, ARMC8, APOBEC1, CASP8, DNAAF9, CDK5RAP3,
DDX19B, CMSS1, ARPP19, CENPS, DDB1, ANXA5, ABCG4, SPMIP4, ANGPTL4, AKR1B10, ACSF2, ARCN1, CGGBP1, CD300LF, CUX2, ARMC1, CCDC43, CUL5, B3GNT8, CSGALNACT2, BARD1, ARFRP1, C3orf80, ARID3A, ADARB1,
CDIP1, CKAP2L, ACADS, C17orf75, CCNF, AKAP1, DDX3X, ARL16, ATG14, ANKRD54, NAXE, COX7C, ATP2B4, CCT6B, LIAT1, CDS2, CACTIN, CHMP4B, B3GAT3, APOA1, AQP11, ATAD2, ASAP3, CLN3, KAT14,
C15orf62, CERT1, CYCS, ACTR5, CC2D1A, CHUK, CCDC61, BEX4, CHMP6, CWF19L2, DCAF15, CDC20, CNTD1, ALG11, CDC42EP4, CHFR, RUSF1, ANKRD28, CIB1, ANKRD34A, AP5Z1, AQR, HPF1, C1orf162, ATL3,
PGGHG, ADGRG7, ADIPOR1, CNOT11, CELA1, CLN8, CD2BP2, DDIAS, C14orf93, C16orf90, CEP70, CCZ1, CEBPD, DDHD2, COPS6, CTDP1, CKS1B, COQ5, COQ10A, ANAPC15, ACAD11, CDC37L1, ADRA2A, ARFGEF1, ADORA2B,
DCAF17, AOX1, C4orf33, ATP6V1G1, COA5, CLPX, ARL5B, CRIP2, C19orf25, ARHGAP30, GET3, DDX52, AKTIP, SHFL, CRBN, CCDC92, C22orf23, CTCF, COPE, CASP4, ASPM, DDX28, ANKRD49, BRAF, AGFG2,
CTH, AARS1, DDX50, CCDC69, CDKL3, AQP9, ACAA2, BRCA2, ATXN2, CEP85L, DMAC2L, DDX47, CLCN4, ATG4B, CEBPZ, CUX1, APOL2, CYB5R1, MRNIP, CD164, CAMKK2, CCNI, COG7, ASB17, CDCA3,
AP1S3, DAZAP2, BICD2, FERRY3, CDK17, NOPCHAP1, CD86, ALAS2, CCDC57, ABL1, BCL10, BRD8, AP5M1, INTS13, CCT7, CDC42BPG, FMC1, TASL, BLOC1S6, APOBR, CMTR1, CPSF2, BPTF, BKGD, CELF6,
CATSPER2, ATXN1L, BTRC, ABHD16B, CCDC78, COPG1, CDKL5, AKT1, ACD, BET1L, KASH5, CUL4B, CYP2U1, ATG3, CD74, COQ3, CNNM2, CCNB1, ANP32E, ANKRD35, CMAS, COMMD3, CPPED1, ANO8, C12orf56,
SPACA9, AJM1, ABCB7, CHKB, CD82, COPZ2, ATP5MC1, CTDNEP1, CHID1, ATMIN, CARNMT1, CFAP418, ATG4A, ADAM15, NAXD, ART4, C1orf50, CSTB, TSLIG2, BHLHA15, COQ4, AURKAIP1, AFF4, ASPA, ATF7,
COMT, BICDL1, ANKRD37, COLEC11, CRTC1, DCTN3, ABHD13, BCAT2, BAX, BCAM, BIRC2, ABI2, CSTF3, CELF5, DARS1, DAGLB, AP3M1, CEP112, ASB3, IFT38, ARL11, CYP51A1, ACOT4, CCDC38, CFL2,
ALDH2, ODR4, DAPK2, CFAP36, BLMH, BCL9, CORO1A, CAMTA1, HDHD5, ALAS1, ATG7, CD84, CAMKMT, ALKBH7, ADSS2, CENPK, BTF3L4, CCDC32, CRISP2, ASCC2, ABHD14A, ANKLE1, CPAP, TMEM250, DCAF13,
CTSB, CHAC2, BUD31, AGTRAP, CD248, ARHGAP35, BSDC1, BDP1, ADH4, ACTL6A, ATF2, ASB7, CEP85, ATM, BAG4, BUB3, ASIC4, CREB1, CERS1, CNOT10, C1QL4, CENPE, BPNT1, CGRRF1, ARHGAP18,
DANCR, ARSB, CAPN2, ATAD2B, CDK5, AKAP10, ANAPC2, CLCN7, COX7B, CRK, ARHGAP17, CIRBP, DCPS, ACSL5
